Set: liver cancer stem cell
Species: Homo sapiens
Database: Harmonizome dataset TISSUES Text-mining Tissue Protein Expression Evidence Scores
Set type: tissue
Association: protein-tissue associations from automated text-mining of biomedical literature
Measurement: association by text-mining

Genes (39):
- PROM1 (prominin 1)
- IFT88 (intraflagellar transport 88)
- CAMK1D (calcium/calmodulin dependent protein kinase ID)
- THY1 (Thy-1 cell surface antigen)
- ABCB5 (ATP binding cassette subfamily B member 5)
- MAT1A (methionine adenosyltransferase 1A)
- EPCAM (epithelial cell adhesion molecule)
- CAMK1 (calcium/calmodulin dependent protein kinase I)
- WNT5B (Wnt family member 5B)
- ARID1A (AT-rich interaction domain 1A)
- ANXA3 (annexin A3)
- CD44 (CD44 molecule (IN blood group))
- CD24 (CD24 molecule)
- HDAC3 (histone deacetylase 3)
- ZEB2 (zinc finger E-box binding homeobox 2)
- CTCF (CCCTC-binding factor)
- SOX17 (SRY-box transcription factor 17)
- ABCG2 (ATP binding cassette subfamily G member 2 (JR blood group))
- MAP2K1 (mitogen-activated protein kinase kinase 1)
- TWIST1 (twist family bHLH transcription factor 1)
- GPC3 (glypican 3)
- GRN (granulin precursor)
- SMO (smoothened, frizzled class receptor)
- BMI1 (BMI1 proto-oncogene, polycomb ring finger)
- WNT1 (Wnt family member 1)
- BIRC5 (baculoviral IAP repeat containing 5)
- ZEB1 (zinc finger E-box binding homeobox 1)
- TAGLN (transgelin)
- PTEN (phosphatase and tensin homolog)
- AFP (alpha fetoprotein)
- ANXA1 (annexin A1)
- NANOG (Nanog homeobox)
- CYP2C9 (cytochrome P450 family 2 subfamily C member 9)
- ANPEP (alanyl aminopeptidase, membrane)
- WNT3A (Wnt family member 3A)
- GLI1 (GLI family zinc finger 1)
- PNMT (phenylethanolamine N-methyltransferase)
- CCND1 (cyclin D1)
- SOX2 (SRY-box transcription factor 2)
